regulation of steroid metabolic process
Homo sapiens, miEAA, miRPathDB GO Biological process mature

microRNAs (12):
- hsa-miR-124-3p
- hsa-miR-128-3p
- hsa-miR-138-5p
- hsa-miR-199a-5p
- hsa-miR-22-3p
- hsa-miR-29b-3p
- hsa-miR-29c-3p
- hsa-miR-335-5p
- hsa-miR-422a
- hsa-miR-6833-5p
- hsa-miR-9-5p
- hsa-miR-92a-3p
